Gene list: LPS853
Species: Homo sapiens
Database: Harmonizome dataset DepMap CRISPR Gene Dependency
Description: Dedifferentiated Liposarcoma cell line (Cancer Dependency Map)
Link: https://depmap.org/portal/cell_line/ACH-001802
Set type: cell line
Association: gene-cell line associations by sensitivity of cell line to gene knockdown
Measurement: relative cell proliferation

Genes (411):
PIERCE2, RORA, KRT73, KRT6B, ZBTB20, NR4A1, KRT84, KRT82, TMCO5A, DCN, KRT7, KRT5, KCNC2, USP50, CREB3L1, PUS7L, SEMA4C, RRAS2, GNGT2, JADE1, MYOD1, CALCOCO1, ESD, SLC35E3, TMEM204,
METTL25, BABAM2, KIF5A, DTX3, SLC7A11, CPM, MEIS2, HIVEP2, KRT85, ARHGEF25, PPP2R5D, NUDCD1, FGF18, AHSA1, HOXC6, CTDSP2, KRT86, TM6SF1, AVIL, FBXL18, MAP3K4, ATXN7L3B, LPAR1, JMJD1C, TFCP2,
MIDEAS, IL24, MSL3, UIMC1, APBA2, HOXC9, ARL6IP1, ZNF680, FNDC3B, CLIC6, OS9, NKTR, UBP1, PIP4K2C, HOXC8, BCL6, B4GALNT1, PITPNC1, ZNF526, TAF9B, SNRK, RNF112, ACCSL, ATM, HOXC5,
SALL3, CDK10, ZNF639, DYNLT2, E2F8, CWF19L1, PLEK, CABIN1, PAX6, HOXC11, ZBTB2, ANKFN1, MARF1, ZNF611, BCL2L11, TSPAN31, FUCA2, ATOSA, CALM2, OR13C9, UPF3B, SLC43A2, LCE3B, KIF2A, NUP37,
NLGN3, PAPPA2, LARP7, POLR3GL, PCDHB12, PTPRR, MAOB, AAAS, CFAP410, SMARCAL1, ASF1A, RCC2, POTEC, FICD, MAP2K3, GRM1, BABAM1, FMNL1, HELQ, PITPNA, KIDINS220, EOLA2, FRAT2, ATG101, REXO1,
ZFYVE19, TBC1D22A, SLC12A2, WWC1, UGGT1, VSX2, MRFAP1, PPP1R26, SIAH3, ZNF100, HSPA4, ARHGAP1, FCAMR, HSP90AB1, HMMR, PRB2, TOR3A, XPR1, OLIG3, HMGXB3, CCNE2, IGSF8, SYNDIG1, GIPC2, DGKD,
HIKESHI, ATP5MC2, DEFB127, CENPO, FCHO2, SLC38A12, VAC14, FANCG, KCNJ4, HDAC11, RFFL, TMEM87B, KRTAP19-3, ACKR4, STARD13, ZNF35, ARID4B, CFAP97, NPAS2, CDK5, MAPK14, HDGFL2, KLHL7, NEK1, GNPTG,
CYS1, SAMHD1, VWA7, SERPINC1, PCYT2, EOLA1, TRPV4, SPOP, MORF4L1, POLE4, RAD51B, TRAT1, POTEH, TTC14, SCAF4, HNRNPF, PLA2G12A, FAAP24, KLHDC3, AHI1, MRGPRX4, DDX17, ALG6, KRTAP9-9, GIP,
CYP7B1, KIF22, TMEM119, DDI2, SAMD14, AMBRA1, OTOP3, MARCHF9, NABP1, FAHD2B, GPR50, LAMA1, H3C12, JUN, SAFB, OR2Y1, RGS20, RNF43, CPAP, DNTTIP1, DOLPP1, ADAMTS2, NGLY1, INAFM1, KHSRP,
UBTD2, NKAPD1, ADAMTS20, NDRG3, PRMT6, MED16, PPDPF, EPO, N4BP3, RASGEF1C, ALG10, MED23, CEP68, DNAAF5, ARHGAP10, CBFB, AP2B1, KAT7, ELAVL1, ATAD3A, SLC66A1, ACTN4, NKX6-3, ALG8, SMC1B,
FBXO42, MATR3, SHOC2, HOXC10, RELB, FAM161B, ITPK1, NTSR1, DSCC1, GDPD3, OR52N4, CBFA2T2, LELP1, RALY, NMUR1, CENPP, RUNX1, ADAMTSL5, HERC6, TLE6, DHX35, CCDC6, CENPU, MED25, CCL17,
PURG, MYL4, SLC68A1, STRADB, TMCO6, CMTM2, DDX19A, MOSPD3, HDAC7, PCK2, FANCA, SAMD5, ZNF148, CCP110, CKAP4, BRAP, KCNA3, NSMCE4A, CST4, TCTN1, GORASP1, ZNF592, PFN3, SLC4A4, CAMSAP1,
CCNG1, HOXC12, KRT83, POLE3, RIF1, OR52E2, PRR35, ZNF98, ARK2N, GIGYF2, ACTR5, CNNM4, KDM4A, ZHX3, PURB, PRR30, KRABD5, PDE2A, ARHGDIB, MAPRE1, ABTB3, ECRG4, ARPP19, UBAP2L, SOST,
CAPRIN1, HTN3, GSG1, ZCCHC2, EPSTI1, PQBP1, TEDC1, DNAJB6, LCE1B, KIF2C, GPR37L1, GUCY2F, ATF5, HSP90AA1, PSKH2, ABRAXAS1, USF2, NUP35, WSCD1, GLMN, IPMK, NOXA1, UNC13C, UGP2, LOC105375355,
KPNA2, ZNF770, DCPS, UBXN10, FOXE3, DMRT2, ATP5MGL, H4C5, DAB2IP, GANAB, MMD, UBE2T, CAPRIN2, NUDCD2, TSC22D3, PDK2, SAAL1, PYY, GATAD1, MSS51, SPG11, POTEF, TPRX1, TMEM89, CLU,
EFCAB12, SUMO1, JARID2, SLC25A28, ESCO2, PMVK, TMEM161A, TUBA4A, NKX2-1, TRMT61A, OR13C8, SCNN1G, HROB, PINX1, PCYOX1, TXNDC2, ERMARD, TLE4, RAB11FIP5, TP53TG5, THAP12, OR2H2, GATAD2A, DAXX, FKBPL,
ZNF771, GTF3C6, MEA1, PAIP2, ZWILCH, CRYBB2, RHNO1, RILPL2, CAPN2, SURF2, HCN2
